Organism: Homo sapiens
Source: Enrichr library Reactome 2022
Set type: genes taking part in a curated pathway
Resource: https://reactome.org/download-data

Genes (733):
ACTR10, ACTR1A, ACTR1B, AHCYL1, AKT1, AKT2, AKT3, ANAPC1, ANAPC10, ANAPC11, ANAPC13, ANAPC2, ANAPC4, ANAPC5, ANAPC7, AP1B1, AP1G1, AP1M1, AP1M2, AP1S1, AP1S2, AP1S3, AP2A1, AP2A2, AP2B1,
AP2M1, AP2S1, AREL1, ARHGEF7, ARIH2, ASB1, ASB10, ASB11, ASB12, ASB13, ASB14, ASB15, ASB16, ASB17, ASB18, ASB2, ASB4, ASB5, ASB6, ASB7, ASB8, ASB9, ATG14, ATG7, B2M,
BCL10, BECN1, BLK, BLMH, BLNK, BTBD1, BTBD6, BTK, BTLA, BTN1A1, BTN2A1, BTN2A2, BTN3A1, BTN3A2, BTN3A3, BTNL2, BTNL8, BTNL9, BTRC, C3, CALM1, CALR, CANX, CAPZA1, CAPZA2,
CAPZA3, CAPZB, CARD11, CBLB, CBLL2, CCNF, CD101, CD160, CD19, CD1B, CD1C, CD1D, CD1E, CD200, CD200R1, CD207, CD209, CD22, CD226, CD247, CD274, CD28, CD300A, CD300C, CD300E,
CD300LB, CD300LD, CD300LF, CD300LG, CD33, CD36, CD3D, CD3E, CD4, CD40, CD40LG, CD74, CD79A, CD79B, CD80, CD81, CD86, CD8A, CD8B, CD96, CD99, CDC16, CDC20, CDC23, CDC26,
CDC27, CDC34, CDC42, CENPE, CHUK, CLEC1B, CLEC2D, CLEC4G, CLSTN1, CLTA, CLTC, COLEC12, CRTAM, CSK, CTLA4, CTSA, CTSB, CTSC, CTSD, CTSE, CTSF, CTSH, CTSK, CTSL, CTSO,
CTSS, CTSV, CUL1, CUL2, CUL3, CUL5, CUL7, CXADR, CYBA, CYBB, DAPP1, DCAF1, DCTN1, DCTN2, DCTN3, DCTN4, DCTN5, DCTN6, DET1, DNM1, DNM2, DNM3, DTX3L, DYNC1H1, DYNC1I1,
DYNC1I2, DYNC1LI1, DYNC1LI2, DYNLL1, DYNLL2, DZIP3, ELOB, ELOC, ENAH, ERAP1, ERAP2, EVL, FBXL12, FBXL13, FBXL14, FBXL15, FBXL16, FBXL18, FBXL19, FBXL20, FBXL22, FBXL3, FBXL4, FBXL5, FBXL7,
FBXL8, FBXO10, FBXO11, FBXO15, FBXO17, FBXO2, FBXO21, FBXO22, FBXO27, FBXO30, FBXO31, FBXO32, FBXO4, FBXO40, FBXO41, FBXO44, FBXO6, FBXO7, FBXO9, FBXW10, FBXW11, FBXW12, FBXW2, FBXW4, FBXW5,
FBXW7, FBXW8, FBXW9, FCGR1A, FCGR2B, FGA, FGB, FGG, FKBP1A, FYB1, FYN, FZR1, GAN, GLMN, GPR75-ASB3, GRAP2, GRB2, HACE1, HCST, HECTD1, HECTD2, HECTD3, HECW2, HERC1, HERC2,
HERC3, HERC4, HERC5, HERC6, HLA-A, HLA-B, HLA-C, HLA-DMA, HLA-DMB, HLA-DOA, HLA-DOB, HLA-DPA1, HLA-DQA1, HLA-DQA2, HLA-DQB2, HLA-DRA, HLA-DRB1, HLA-DRB3, HLA-DRB4, HLA-DRB5, HLA-E, HLA-F, HLA-G, HMGB1, HOXC13,
HRAS, HSPA5, HUWE1, ICAM1, ICAM2, ICAM3, ICAM4, ICAM5, ICOS, ICOSLG, IFI30, IFITM1, IGLL5, IKBKB, IKBKG, INPP5D, ITCH, ITGA4, ITGAL, ITGAV, ITGB1, ITGB2, ITGB5, ITGB7, ITK,
ITPR1, ITPR2, ITPR3, JAML, KBTBD13, KBTBD6, KBTBD7, KBTBD8, KCTD6, KCTD7, KEAP1, KIF11, KIF15, KIF18A, KIF20A, KIF22, KIF23, KIF26A, KIF2A, KIF2B, KIF2C, KIF3A, KIF3B, KIF3C, KIF4A,
KIF4B, KIF5A, KIF5B, KIF5C, KIFAP3, KIR2DL2, KIR2DL3, KIR2DL4, KIR2DS1, KIR2DS2, KIR3DL1, KIR3DL2, KLC1, KLC3, KLC4, KLHL11, KLHL13, KLHL2, KLHL20, KLHL21, KLHL22, KLHL25, KLHL3, KLHL41, KLHL42,
KLHL5, KLHL9, KLRB1, KLRC1, KLRD1, KLRF1, KLRG1, KLRK1, LAG3, LAIR1, LAIR2, LCK, LCP2, LGMN, LILRA1, LILRA2, LILRA3, LILRA4, LILRA5, LILRA6, LILRB1, LILRB2, LILRB4, LILRB5, LMO7,
LNPEP, LNX1, LOC124905743, LONRF1, LRR1, LRRC41, LRSAM1, LTN1, LY96, LYN, MADCAM1, MALT1, MAP3K14, MAP3K7, MAP3K8, MAPKAP1, MEX3C, MGRN1, MIB2, MICA, MICB, MKRN1, MLST8, MRC1, MRC2,
MTOR, MYD88, MYLIP, NCF1, NCF2, NCF4, NCK1, NCR1, NCR2, NCR3, NCR3LG1, NDUFA2, NECTIN2, NEDD4, NEDD4L, NFATC1, NFATC2, NFATC3, NFKB1, NFKBIA, NFKBIB, NFKBIE, NPDC1, NPEPPS, NRAS,
ORAI1, ORAI2, OSBPL1A, OSCAR, PAG1, PDCD1, PDCD1LG2, PDIA3, PDPK1, PIANP, PIK3AP1, PIK3C3, PIK3CA, PIK3CB, PIK3R1, PIK3R2, PIK3R3, PIK3R4, PILRA, PJA1, PJA2, PKN1, PKN2, PLCG1, PLCG2,
PPIA, PPL, PPP2CA, PPP2CB, PPP2R1A, PPP2R1B, PPP2R5A, PPP2R5B, PPP2R5C, PPP2R5D, PPP2R5E, PPP3CA, PPP3CB, PPP3R1, PRICKLE1, PRKACB, PRKACG, PRKCA, PRKCB, PRKCQ, PRKG1, PRKN, PRR5, PSMA1, PSMA2,
PSMA3, PSMA4, PSMA5, PSMA6, PSMA7, PSMA8, PSMB1, PSMB10, PSMB11, PSMB2, PSMB3, PSMB4, PSMB5, PSMB6, PSMB7, PSMB8, PSMB9, PSMC1, PSMC2, PSMC3, PSMC4, PSMC5, PSMC6, PSMD10, PSMD11,
PSMD12, PSMD13, PSMD14, PSMD2, PSMD3, PSMD4, PSMD5, PSMD6, PSMD7, PSMD8, PSMD9, PSME1, PSME2, PSME3, PSME4, PSMF1, PTEN, PTPN11, PTPN22, PTPN6, PTPRC, PTPRJ, PVR, RAB7A, RACGAP1,
RAET1E, RAP1A, RAP1B, RAP1GAP, RAP1GAP2, RAPGEF3, RAPGEF4, RASGRP1, RASGRP2, RASGRP3, RBBP6, RBCK1, RBX1, RCHY1, REL, RELA, RICTOR, RIPK2, RLIM, RNASE1, RNASE3, RNF111, RNF114, RNF115, RNF123,
RNF126, RNF130, RNF138, RNF14, RNF144B, RNF182, RNF19A, RNF19B, RNF213, RNF217, RNF220, RNF25, RNF34, RNF4, RNF41, RNF6, RNF7, RPS27A, S100A1, S100A8, S100A9, SAR1B, SEC13, SEC14L2, SEC14L3,
SEC22B, SEC23A, SEC24A, SEC24B, SEC24C, SEC24D, SEC31A, SEC61A1, SEC61A2, SEC61B, SEC61G, SELL, SEM1, SH2D1A, SH2D1B, SH3GL2, SH3KBP1, SH3RF1, SIAH1, SIAH2, SIGLEC1, SIGLEC10, SIGLEC11, SIGLEC12, SIGLEC5,
SIGLEC6, SIGLEC7, SIGLEC8, SIGLEC9, SIPA1, SKP1, SKP2, SLAMF6, SLAMF7, SMURF1, SMURF2, SNAP23, SOCS1, SOCS3, SOS1, SPNS1, SPSB1, SPSB2, SPSB4, SPTBN2, SRC, STIM1, STUB1, STX4, SYK,
TAB2, TAPBP, TARP, THEM4, THOP1, TIRAP, TLR1, TLR2, TLR4, TLR6, TNFRSF14, TPP2, TRAF6, TRAF7, TRAIP, TRAT1, TREM1, TREM2, TREML1, TREML2, TREML4, TRIB3, TRIM11, TRIM21, TRIM32,
TRIM36, TRIM37, TRIM39, TRIM4, TRIM41, TRIM50, TRIM63, TRIM69, TRIM71, TRIM9, TRIP12, TRPC1, TYROBP, UBA1, UBA3, UBA5, UBA52, UBA6, UBA7, UBAC1, UBB, UBC, UBE2A, UBE2B, UBE2C,
UBE2D1, UBE2D2, UBE2D3, UBE2D4, UBE2E1, UBE2E2, UBE2E3, UBE2F, UBE2G1, UBE2G2, UBE2H, UBE2J1, UBE2J2, UBE2K, UBE2L3, UBE2L6, UBE2M, UBE2N, UBE2O, UBE2Q1, UBE2Q2, UBE2R2, UBE2S, UBE2U, UBE2V1,
UBE2V2, UBE2W, UBE2Z, UBE3A, UBE3B, UBE3C, UBE3D, UBE4A, UBOX5, UBR1, UBR2, UBR4, UFL1, ULBP1, ULBP3, UNKL, VAMP3, VAMP8, VASP, VAV1, VCAM1, VHL, WAS, WSB1, WWP1,
XDH, YES1, YWHAB, YWHAZ, ZAP70, ZBTB16, ZNRF1, ZNRF2

Gene set: Adaptive Immune System R-HSA-1280218
